Organism: Xenopus tropicalis
Source: Gene Ontology annotations
Aspect: molecular function
Evidence codes: IBA biological aspect of ancestor; ISS sequence or structural similarity

Genes annotated directly (2):
- rbm24 (RNA binding motif protein 24): enables, ISS
- unk (unkempt family zinc finger): enables, IBA

GO term: mRNA CDS binding
Binding to an mRNA molecule coding sequence (CDS).
Identifier: GO:1990715
Synonyms: mRNA coding region binding; mRNA coding sequence binding
Parent terms: is a mRNA binding
